Compound: ofloxacin
Species: Homo sapiens
Database: DSigDB
Evidence: text mining of abstracts

Genes named with it (28):
- ACE (angiotensin I converting enzyme): PMID 23130335, 23833519, 22673938, 20628295, 24254273
- ALB (albumin): PMID 21538794, 25007630, 21736521, 23115735, 23436490, 20872990
- AMBP (alpha-1-microglobulin/bikunin precursor): PMID 22114510, 22237308, 22323032, 23006631, 24307946, 21299776
- ARCN1 (archain 1 coat protein complex I subunit delta): PMID 21564401, 22488539, 22821114, 23536850, 23578980, 21609609
- ATP4A (ATPase H+/K+ transporting subunit alpha): PMID 24677603, 23653944, 24465624, 22287402, 22687889, 22404486
- BBS9 (Bardet-Biedl syndrome 9): PMID 23143633, 24868142, 21612150, 24808668, 23899303, 23618144
- CASP3 (caspase 3): PMID 24435756, 24286391, 21903125, 23067722, 20034766, 23813946
- CDT1 (chromatin licensing and DNA replication factor 1): PMID 21830912, 21299123, 21299123, 19629508, 24707182
- CSF2 (colony stimulating factor 2): PMID 20709598, 21288325, 24752957, 21553474, 22395944
- CSH1 (chorionic somatomammotropin hormone 1): PMID 21383091, 20199759, 24363222, 22578763, 24389158, 24030588
- CYLD (CYLD lysine 63 deubiquitinase): PMID 23691204, 24060930, 21654112, 22016679, 24662964
- CYREN (cell cycle regulator of NHEJ): PMID 24752957, 22260973, 23795438, 22395944, 23188583, 21055006
- GCK (glucokinase): PMID 21934292, 21934292, 21705048, 21121437, 23641793, 21244610
- IGLL2P (immunoglobulin lambda like polypeptide 2, pseudogene): PMID 24338066, 21092949, 24492229, 23287543, 24008825, 21188333
- IGLL3P (immunoglobulin lambda like polypeptide 3, pseudogene): PMID 22257579, 22567261, 23536850, 23514425, 21484175, 22096133
- IL6 (interleukin 6): PMID 21073547, 20519077, 20519077, 23430960, 23067722, 21396483
- KSR1 (kinase suppressor of ras 1): PMID 22942699, 22106909, 22117171, 21622798, 21940267, 20229051
- LDHA (lactate dehydrogenase A): PMID 24732570, 23737659, 22153639, 23393000, 20528972, 25024854
- LNPEP (leucyl and cystinyl aminopeptidase): PMID 20025527, 24349303, 22879459, 24106606, 22413526
- MMP3 (matrix metallopeptidase 3): PMID 21903125, 23201441, 23201441, 20688128, 23813946
- PITX1 (paired like homeodomain 1): PMID 20558918, 23783643, 21445824, 21556218, 20437001, 23393000
- PLXNA3 (plexin A3): PMID 22257579, 23007374, 23022424, 22423655, 23621723, 24505152
- SERPINF2 (serpin family F member 2): PMID 23567301, 20873485, 21752968, 24213195, 22808724, 21287226
- SLC17A5 (solute carrier family 17 member 5): PMID 25073403, 20074419, 20919575, 20854453, 21781519, 23188583
- SLC7A1 (solute carrier family 7 member 1): PMID 21237291, 24288061, 24068284, 23558197, 19818344, 23130344
- SLC9A6 (solute carrier family 9 member A6): PMID 20667731, 21764484, 22568127, 22639240, 20833454, 20096150
- SUMF2 (sulfatase modifying factor 2): PMID 21921111, 20651041, 21816943, 24002218, 22878251, 19745030
- TNF (tumor necrosis factor): PMID 23161645, 21151465, 20519077, 20519077, 24582689, 20669672
